Organism: Mus musculus
Source: miEAA, miRPathDB GO Molecular function mature

microRNAs (1):
mmu-miR-323-3p

microRNA set: oxidoreductase activity acting on single donors with incorporation of molecular oxygen incorporation of two atoms of oxygen
